microRNA set: positive regulation of establishment of protein localization to telomere (GO:1904851)
Species: Mus musculus
Database: miEAA, GO Annotations indirect mature

microRNAs (22):
- mmu-miR-150-5p
- mmu-miR-3110-5p
- mmu-miR-295-3p
- mmu-miR-434-3p
- mmu-miR-1981-5p
- mmu-miR-294-3p
- mmu-miR-302b-3p
- mmu-miR-105
- mmu-miR-5125
- mmu-miR-3470b
- mmu-miR-302a-3p
- mmu-miR-5127
- mmu-miR-378a-3p
- mmu-miR-3087-3p
- mmu-miR-1896
- mmu-miR-362-3p
- mmu-miR-362-5p
- mmu-miR-329-3p
- mmu-miR-291a-3p
- mmu-miR-297a-5p
- mmu-miR-302d-3p
- mmu-miR-1971
